# regulation of actin filament-based process (GO:0032970)

Organism: Mus musculus
Source: miEAA, GO Annotations indirect mature

microRNAs (5):
- mmu-miR-208a-5p
- mmu-miR-494-3p
- mmu-miR-148a-3p
- mmu-miR-1b-5p
- mmu-miR-3095-5p
